Disease: spinocerebellar ataxia 2
Species: Saccharomyces cerevisiae S288C
Database: Alliance of Genome Resources disease annotations
Description: An autosomal dominant cerebellar ataxia that is characterized by ataxia, bulbar palsy, peripheral neuropathy chorea and muscle atrophy, has material basis in mutation in the ATXN2 gene.
Identifier: DOID:0050955
Synonyms: olivopontocerebellar atrophy 2; olivopontocerebellar atrophy, Holguin type; olivopontocerebellar atrophy II; OPCA2; SCA2; spinocerebellar ataxia, Cuban type
Parent terms: is a autosomal dominant cerebellar ataxia; is a olivopontocerebellar atrophy
Evidence codes: IEA electronic annotation

Associated genes (1):
- PBP1 (Pbp1p): implicated via orthology, IEA based on ATXN2 (Hsa), Atx2 (Dme), Atxn2 (Mmu)
